Disease: Persistent atrial fibrillation
Species: Homo sapiens
Database: DisGeNET, all sources
UMLS: C2585653
Class: Pathologic Function

Score 0.3 or more (156):
ASAH1, ZFHX3, OPN1SW, CALU, CAMK2D, CASQ2, CAV1, CAV2, CDK6, CDKN1A, CFL2, CGA, NKX2-5, CYP2C19, DGKB, ACE, DES, EDN1, EPHA3, ERBB4, ESR2, FGF5, GATA4, GJA5, NR3C1,
GTF2I, GYPC, HSF2, HSPG2, HTR4, IGF1R, KCNA5, KCND3, KCNH2, KCNJ5, KCNN2, KCNN3, KIF3C, SMAD7, MAPT, MYH6, MYH7, MYO1C, NACA, NOS3, NPPB, PAK2, PITX2, PKP2, PLN,
PRRX1, PPP2R3A, PSMB7, PTK2, RPL3L, RPS2, ATXN1, SCN5A, SCN10A, SELE, SGCA, SLIT3, SORL1, SOX5, SOX15, TBX5, THRB, TTN, VWF, WIPF1, WNT3, WNT8A, XPO1, LHX3, SSPN,
DPF3, CUL4A, PPFIA4, TNFSF12, HERC1, HIP1R, NEURL1, CYTH1, HAND2, AKAP6, MYOT, GOSR2, CREB5, SH3PXD2A, USP34, ARNT2, WDR1, USP3, KCNE2, HCN4, UST, UBE4B, COG5, NEBL, SNRNP27,
PHLDA1, SCMH1, XPO7, CAND2, FRMD4B, CEP68, SYNE2, SUN1, SIRT1, SPATS2L, LRIG1, SLC27A6, MEX3C, TUBA8, CASZ1, MBD5, GOPC, FBRSL1, ZNF462, MYOZ1, GNB4, IRF2BPL, NUCKS1, REEP1, ARMH3,
ARHGAP10, SYNPO2L, LRMDA, MYPN, MYO18B, AGBL4, AOPEP, NAV2, PHLDB2, MYOCD, FBXO32, ZPBP2, MIR1-1HG, LINC00477, BEST3, GCOM1, SLC9B1, XXYLT1, DNAH10, REEP3, KDM1B, SLC35F1, RBM20, C1orf185, LINC01142,
LRRC10, TEX41, MIR30B, LINC01426, TTN-AS1, MIR6500
